# BL8507 (BOP1)

Organism: Homo sapiens
Source: Harmonizome dataset NURSA Protein Complexes
Set type: protein complex
Association: protein-protein complex associations by identification of protein in complex recovered using IP-MS
Measurement: protein complex by immuno-precipitation followed by mass spectrometry

Genes (61):
- ACTB (actin beta)
- CTPS1 (CTP synthase 1)
- DSG1 (desmoglein 1)
- RUVBL1 (RuvB like AAA ATPase 1)
- DCD (dermcidin)
- HSPA8 (heat shock protein family A (Hsp70) member 8)
- ABL2 (ABL proto-oncogene 2, non-receptor tyrosine kinase)
- TUBB4B (tubulin beta 4B class IVb)
- TBK1 (TANK binding kinase 1)
- MAP4 (microtubule associated protein 4)
- XRCC6 (X-ray repair cross complementing 6)
- AGAP3 (ArfGAP with GTPase domain, ankyrin repeat and PH domain 3)
- BABAM2 (BRISC and BRCA1 A complex member 2)
- RPL8 (ribosomal protein L8)
- BABAM1 (BRISC and BRCA1 A complex member 1)
- NONO (non-POU domain containing octamer binding)
- EXOSC4 (exosome component 4)
- HCFC1 (host cell factor C1)
- HSPA5 (heat shock protein family A (Hsp70) member 5)
- EXOSC10 (exosome component 10)
- HNRNPU (heterogeneous nuclear ribonucleoprotein U)
- METTL3 (methyltransferase 3, N6-adenosine-methyltransferase complex catalytic subunit)
- TARDBP (TAR DNA binding protein)
- TANK (TRAF family member associated NFKB activator)
- HNRNPM (heterogeneous nuclear ribonucleoprotein M)
- PPP1CB (protein phosphatase 1 catalytic subunit beta)
- RPS4X (ribosomal protein S4 X-linked)
- PLOD3 (procollagen-lysine,2-oxoglutarate 5-dioxygenase 3)
- MIDEAS (mitotic deacetylase associated SANT domain protein)
- LMNA (lamin A/C)
- DNAH14 (dynein axonemal heavy chain 14)
- TUBB (tubulin beta class I)
- ABRAXAS1 (abraxas 1, BRCA1 A complex subunit)
- RBBP4 (RB binding protein 4, chromatin remodeling factor)
- LOC100289290
- EEF1A1 (eukaryotic translation elongation factor 1 alpha 1)
- RFC3 (replication factor C subunit 3)
- WIZ (WIZ zinc finger)
- TUBA1C (tubulin alpha 1c)
- RPL13 (ribosomal protein L13)
- TOP2A (DNA topoisomerase II alpha)
- PCBP2 (poly(rC) binding protein 2)
- RPLP0 (ribosomal protein lateral stalk subunit P0)
- BRCC3 (BRCA1/BRCA2-containing complex subunit 3)
- HSPA1A (heat shock protein family A (Hsp70) member 1A)
- C4A (complement C4A (Chido/Rodgers blood group))
- HSPB1 (heat shock protein family B (small) member 1)
- NUMA1 (nuclear mitotic apparatus protein 1)
- RPL7 (ribosomal protein L7)
- NPM1 (nucleophosmin 1)
- HEXIM1 (HEXIM P-TEFb complex subunit 1)
- PCMT1 (protein-L-isoaspartate (D-aspartate) O-methyltransferase)
- RPS3 (ribosomal protein S3)
- SFPQ (splicing factor proline and glutamine rich)
- RPA2 (replication protein A2)
- NUCLEOLIN (nucleolin multifunctional protein)
- PRDM10 (PR/SET domain 10)
- UIMC1 (ubiquitin interaction motif containing 1)
- DNTTIP1 (deoxynucleotidyltransferase terminal interacting protein 1)
- COASY (Coenzyme A synthase)
- CORO1C (coronin 1C)
